# positive regulation of deoxyribonuclease activity

Organism: Homo sapiens
Source: miEAA, miRPathDB GO Biological process mature

microRNAs (3):
hsa-miR-615-3p, hsa-miR-193b-3p, hsa-miR-654-3p
